# Swi5-Sfr1 complex

Organism: Xenopus tropicalis
Source: Gene Ontology annotations
Aspect: cellular component
Evidence codes: IBA biological aspect of ancestor; IEA electronic annotation

A conserved DNA recombinase mediator complex that contains two Swi5 monomers and one Sfr1 monomer in Schizosaccharomyces, or orthologs thereof (e.g. Sae3p and Mei5p in Saccharomyces).

Genes annotated directly (2):
- sfr1 (SWI5-dependent homologous recombination repair protein 1): part of, IEA; IBA
- swi5 (SWI5 homologous recombination repair protein): part of, IEA; IBA

Identifier: GO:0032798
Synonyms: Sae3-Mei5 complex
Parent terms: is a DNA recombinase mediator complex; is a nuclear protein-containing complex; part of nuclear chromosome; part of chromatin
